Phenotype: lateral plasma membrane
Species: Drosophila melanogaster
Database: FlyBase phenotype annotations (phenotypic class, or the anatomical structure affected)

Genes whose perturbation gives this phenotype (1):
- wol (wollknaeuel): wol<1> (germline clone) PMID:21199819
